# L-alpha-amino acid transmembrane transport

Organism: Mus musculus
Source: miEAA, miRPathDB GO Biological process mature

microRNAs (5):
mmu-miR-3097-5p, mmu-miR-471-3p, mmu-miR-1b-3p, mmu-miR-1983, mmu-miR-412-3p
